microRNA set: GO0060024 rhythmic synaptic transmission
Species: Homo sapiens
Database: miEAA, miRWalk GO mature

microRNAs (32):
- hsa-miR-21-5p
- hsa-miR-519c-3p
- hsa-miR-17-5p
- hsa-miR-193b-3p
- hsa-miR-19b-3p
- hsa-miR-141-3p
- hsa-miR-19a-3p
- hsa-miR-22-3p
- hsa-miR-519d-3p
- hsa-miR-144-3p
- hsa-miR-107
- hsa-miR-26a-5p
- hsa-miR-93-5p
- hsa-miR-20a-5p
- hsa-miR-216a-5p
- hsa-miR-181b-5p
- hsa-miR-122-5p
- hsa-miR-214-3p
- hsa-miR-222-3p
- hsa-mir-106b
- hsa-miR-29a-3p
- hsa-miR-494-3p
- hsa-miR-519a-3p
- hsa-miR-221-3p
- hsa-miR-103a-3p
- hsa-miR-106b-5p
- hsa-miR-23a-3p
- hsa-miR-23b-3p
- hsa-miR-217-5p
- hsa-mir-106a
- hsa-miR-18a-5p
- hsa-miR-29b-3p
